cell adhesion involved in multi-species biofilm formation
Candida albicans SC5314, Gene Ontology annotations

The attachment of a cell to a solid substrate, via cell adhesion molecules, contributing to the formation of a biofilm composed of microorganisms of different species.

Identifier: GO:0043710
Parent terms: is a cell adhesion involved in biofilm formation; part of multi-species biofilm formation
Aspect: biological process
Evidence codes: IBA biological aspect of ancestor; IMP mutant phenotype

Genes annotated directly (13):
- ALS1 (adhesin factor ALS1): acts upstream of or within, IMP PMID:17510860 | involved in, IBA
- ALS2 (Als2p): involved in, IBA
- ALS3 (adhesin ALS3): acts upstream of or within, IMP PMID:17510860; IMP PMID:20805332; IMP PMID:22918893 | involved in, IBA
- ALS4 (Als4p): involved in, IBA
- ALS5 (Als5p): acts upstream of or within, IMP PMID:17510860 | involved in, IBA
- ALS6 (Als6p): acts upstream of or within, IMP PMID:17510860 | involved in, IBA
- ALS7 (Als7p): acts upstream of or within, IMP PMID:17510860 | involved in, IBA
- ALS9 (flocculin): acts upstream of or within, IMP PMID:17510860 | involved in, IBA
- CUP5 (H(+)-transporting V0 sector ATPase subunit c): acts upstream of or within, IMP PMID:40057552
- MNT1 (alpha-1,2-mannosyltransferase KTR1): acts upstream of or within, IMP PMID:24736223
- MNT2 (alpha-1,2-mannosyltransferase KRE2): acts upstream of or within, IMP PMID:24736223
- VMA11 (H(+)-transporting V0 sector ATPase subunit c'): acts upstream of or within, IMP PMID:40057552
- VMA4 (H(+)-transporting V1 sector ATPase subunit E): acts upstream of or within, IMP PMID:40057552
